Gene set: GOMF_CELL_ADHESION_MEDIATOR_ACTIVITY
Species: Mus musculus
Database: MSigDB 2026.2.Mm, GO molecular function
Description: cell adhesion mediator activity
Exact source: GO:0098631

Members (89):
Adgrl3 Bcam Bsg Cd200 Cd200l1 Cd200l2 Cd200r1 Cd209a Cd209b Cd209c Cd209d Cd209e Cd47 Cdh1 Cdh5 Cdh9 Cldn19 Cldn3 Cldn6 Cldn9 Clstn1 Clstn2 Clstn3 Cntn1 Cntn2
Cntn5 Cntn6 Ctnnd1 Cttn Cxadr Dag1 Dscam Dscaml1 Emb Emilin1 Epcam Esam Gldn Hmcn1 Igsf9 Itga1 Itga10 Itga11 Itga2 Itga2b Itga9 Itgad Itgal Itgam Itgax
Itgb1 Itgb2 Itgb2l Itgb3 Izumo1 Jam3 Lama5 Lrrc4 Lrrc4b Lrrc4c Madcam1 Mip Mmrn1 Myot Mypn Nectin1 Nectin3 Nectin4 Nexn Nfasc Ninj1 Ninj2 Nlgn1 Nlgn2 Nlgn3
Nlgn4l Nptn Nrcam Ntng1 Plaur Plxnb3 Ppp1ca Prtg Rpsa Sirpa Svep1 Tmigd1 Vcam1 Vtn
